GOBP_LATE_ENDOSOME_TO_VACUOLE_TRANSPORT_VIA_MULTIVESICULAR_BODY_SORTING_PATHWAY
Mus musculus, MSigDB 2026.2.Mm, GO biological process

late endosome to vacuole transport via multivesicular body sorting pathway

Exact source: GO:0032511

Members (12):
Snf8 Vta1 Chmp6 Ptpn23 Vps25 Chmp4b Chmp5 Chmp7 Vps28 Chmp4c Stam Vps36
